DIAZOXIDE
Homo sapiens, Harmonizome dataset DGIdb Drug Targets 2026

A benzothiadiazine that is the S,S-dioxide of 2H-1,2,4-benzothiadiazine which is substituted at position 3 by a methyl group and at position 7 by chlorine. A peripheral vasodilator, it increases the concentration of glucose in the plasma and inhibits the secretion of insulin by the beta- cells of the pancreas. It is used orally in the management of intractable hypoglycaemia and intravenously in the management of hypertensive emergencies. (Chemical Entities of Biological Interest Ontology, CHEBI_4495)

Link: https://dgidb.org/results?searchType=drug&searchTerms=DIAZOXIDE
Set type: drug
Association: protein-drug associations by data aggregation and curation
Measurement: association by data aggregation

Genes (13):
CCK, SNAP25, CYP7B1, KCNJ8, SLC12A3, NT5E, LPL, NOS2, CALCA, KCNJ11, CYP1A2, CYP2D6, EHMT2
